embryonic/larval pharynx
Drosophila melanogaster, Alliance of Genome Resources curated wild-type expression

Region of the embryonic/larval foregut between the atrium and the esophagus. It consists of a bulbous epithelial tube associated with an elaborate chitinous skeleton and musculature. The anterior edge of the pharynx is delimited ventrally by the opening of the salivary gland common duct and dorsally by the median tooth of the mouth hooks. The posterior edge is delimited by the narrowing of the foregut that marks the beginning of the esophagus.

Identifier: FBbt:00001866
Synonyms: larval pharynx
Parent terms: is a pharynx; part of embryonic/larval foregut
Child terms with annotated genes: pharyngeal bar (1); embryonic/larval epipharynx (1); embryonic/larval hypopharynx (2); posterior pharyngeal sense organ (13); dorsal pharyngeal sense organ (9)

Genes expressed here (88):
- 14-3-3zeta (14-3-3zeta): (embryonic stage, in situ reporter)
- 18w (18 wheeler): (embryonic stage 16, transcript expression) PMID:7600965; (embryonic stage 16, in situ reporter) PMID:7600965; 3 more
- amd (alpha methyl dopa-resistant): (embryonic stage 15, RNA in situ) PMID:7729591; (embryonic stage 14, RNA in situ) PMID:7729591; 6 more
- Amph (Amphiphysin): (embryonic stage 17, RNA in situ) PMID:10607911
- ap (apterous): (embryonic stage, RNA in situ) PMID:1349545
- bbg (big bang): (embryonic stage 16, RNA in situ) PMID:16423565; (embryonic stage 16, immunohistochemistry) PMID:16423565; 2 more
- betaTub56D (beta-Tubulin at 56D): (first instar larval stage, in situ reporter) PMID:12618403
- bon (bonus): (embryonic stage, in situ reporter) PMID:9409832
- by (blistery): (embryonic stage 17, in situ reporter) PMID:15030759
- caps (capricious): (dorsal closure stage, in situ reporter) PMID:28305845; (embryonic stage 13, in situ reporter) PMID:28305845; 6 more
- chn (charlatan): (embryonic stage, in situ reporter)
- croc (crocodile): (embryonic stage 17, RNA in situ) PMID:7489720; (embryonic stage 17, immunohistochemistry) PMID:7489720
- D (Dichaete): (embryonic stage 13, RNA in situ) PMID:8951062
- Delta (delta): (embryonic stage, immunohistochemistry) PMID:8330521
- Dfd (Deformed): (embryonic stage 17, in situ reporter) PMID:7910795; (embryonic stage 16, in situ reporter) PMID:7910795
- Dg (Dystroglycan): (embryonic stage 16, immunohistochemistry) PMID:18820475
- dock (dreadlocks): (embryonic stage, in situ reporter)
- dome (domeless): (embryonic stage 14, RNA in situ) PMID:11696329
- dpp (decapentaplegic): (embryonic stage 15, RNA in situ) PMID:1983114; (embryonic stage 17, RNA in situ) PMID:1983114; 2 more
- Drip (drip): (embryonic stage 14, RNA in situ) PMID:15800049
- ds (dachsous): (embryonic stage, in situ reporter)
- dsx-c73A (doublesex cognate 73A): (embryonic stage 15, RNA in situ) PMID:18351665; (embryonic stage 17, RNA in situ) PMID:18351665; 4 more
- dve (defective proventriculus): (embryonic stage, in situ reporter); (embryonic stage 12, northern) PMID:10349623
- Egfr (Epidermal growth factor receptor): (embryonic stage 17, RNA in situ) PMID:1674921
- fd102C (forkhead domain 102C): (embryonic stage 17, RNA in situ) PMID:14745961; (embryonic stage 16, RNA in situ) PMID:14745961; 2 more
- ft (fat): (embryonic stage, transcript expression) PMID:1959133
- Fur1 (Furin 1): (embryonic stage, RNA in situ) PMID:8491178
- glob1 (globin 1): (embryonic stage 17, RNA in situ) PMID:12048208; (embryonic stage 15, RNA in situ) PMID:12048208; 1 more
- gsb (gooseberry): (embryonic stage 14, immunohistochemistry) PMID:8375335; (embryonic stage 17, RNA in situ) PMID:3123319
- gsb-n (gooseberry-neuro): (embryonic stage 14, immunohistochemistry) PMID:8375335; (embryonic stage 15, immunohistochemistry) PMID:8375335; 2 more
- Hem (HEM-protein): (embryonic stage 14, northern) PMID:7643388
- hh (hedgehog): (embryonic stage, RNA in situ) PMID:1280560; (embryonic stage, RNA in situ) PMID:1340474
- ImpL2 (Ecdysone-inducible gene L2): (embryonic stage 16, RNA in situ) PMID:8306886; (embryonic stage 15, RNA in situ) PMID:8306886
- insc (inscuteable): (embryonic stage 17, northern) PMID:8626022; (embryonic stage 15, northern) PMID:8626022; 7 more
- js (jiangshi): (first instar larval stage, in situ reporter) PMID:35595239; (third instar larval stage, in situ reporter) PMID:35595239
- knk (knickkopf): (embryonic stage 15, RNA in situ) PMID:16339194; (embryonic stage 17, RNA in situ) PMID:16339194; 1 more
- ko (knockout): (embryonic stage 16, RNA in situ) PMID:9311990; (embryonic stage 17, RNA in situ) PMID:9311990
- kraken (kraken): (embryonic stage, RNA in situ) PMID:9831651
- l(2)00064 (lethal (2) 00064): (embryonic stage, in situ reporter)
- l(2)04884 (lethal (2) 04884): (embryonic stage, in situ reporter)
- l(2)gl (lethal (2) giant larvae): (embryonic stage, protein expression) PMID:12222562
- Lip1 (Lipase 1): (embryonic stage 15, RNA in situ) PMID:9566193; (embryonic stage 16, RNA in situ) PMID:9566193; 1 more
- mam (mastermind): (embryonic stage 15, immunohistochemistry) PMID:8725234; (embryonic stage 14, immunohistochemistry) PMID:8725234
- mav (maverick): (embryonic stage 12, RNA in situ) PMID:10906462
- Msr-110 (Msr-110): (embryonic stage 11, RNA in situ) PMID:8562421
- MsrA (Methionine sulfoxide reductase A): (third instar larval stage, RNA in situ) PMID:1295740
- mth (methuselah): (embryonic stage 12, RNA in situ) PMID:22711569; (embryonic stage 11, RNA in situ) PMID:22711569; 5 more
- mthl1 (methuselah-like 1): (embryonic stage 16, RNA in situ) PMID:22711569
- mys (myospheroid): (embryonic stage, protein expression) PMID:1427041
- Np (Notopleural): (embryonic stage 16, in situ reporter) PMID:30601807; (embryonic stage 13, RNA in situ) PMID:30601807; 6 more
- Nrx-IV (Neurexin IV): (dorsal closure stage, northern) PMID:8978610; (embryonic stage 16, northern) PMID:8978610; 6 more
- nub (nubbin): (embryonic stage, RNA in situ) PMID:1881906
- odd (odd skipped): (embryonic stage 16, immunohistochemistry) PMID:10960790
- ovo (ovo): (embryonic stage 10, RNA in situ) PMID:7748792
- pbl (pebble): (embryonic stage 17, RNA in situ) PMID:10640710; (embryonic stage 16, RNA in situ) PMID:10640710
- Pc (Polycomb): (embryonic stage, immunohistochemistry) PMID:8095152
- Pgant3 (Polypeptide N-Acetylgalactosaminyltransferase 3): (embryonic stage 16, RNA in situ) PMID:16251381; (embryonic stage 15, RNA in situ) PMID:16251381; 2 more
- pip (pipe): (embryonic stage 17, northern) PMID:9827800; (embryonic stage 15, northern) PMID:9827800; 5 more
- Pkn (Protein kinase N): (embryonic stage 16, RNA in situ) PMID:10323867
- rho (rhomboid): (embryonic stage, in situ reporter) PMID:2110920
- rols (rolling pebbles): (embryonic stage 11, RNA in situ) PMID:16169193; (embryonic stage 13, RNA in situ) PMID:16169193; 1 more
- sas (stranded at second): (embryonic stage 15, RNA in situ) PMID:1339334; (embryonic stage 16, RNA in situ) PMID:1339334
- Scr (Sex combs reduced): (embryonic stage 12, northern) PMID:16453653; (embryonic stage, RNA in situ) PMID:16453653
- scro (scarecrow): (embryonic stage 13, RNA in situ) PMID:10842079; (embryonic stage 15, RNA in situ) PMID:10842079; 8 more
- Sdc (Syndecan): (embryonic stage 16, immunohistochemistry) PMID:8159748
- Ser (Serrate): (embryonic stage 15, in situ reporter) PMID:9716725; (embryonic stage, transcript expression) PMID:1840519; 3 more
- sgg (shaggy): (embryonic stage 16, in situ reporter) PMID:32760087
- sgl (sugarless): (embryonic stage 17, RNA in situ) PMID:9272947
- Shark (SH2 ankyrin repeat kinase): (embryonic stage, immunohistochemistry) PMID:7892198
- shn (schnurri): (embryonic stage 14, RNA in situ) PMID:7774017
- shot (short stop): (embryonic stage 16, immunohistochemistry) PMID:9832555
- sktl (skittles): (embryonic stage 17, RNA in situ) PMID:9832529
- Spn88Ea (Serpin 88Ea): (embryonic stage 16, immunohistochemistry) PMID:18956323; (embryonic stage 17, immunohistochemistry) PMID:18956323
- sqh (spaghetti squash): (embryonic stage 14, immunohistochemistry) PMID:20920606
- Sry-delta (Serendipity delta): (dorsal closure stage, immunohistochemistry) PMID:2511050; (embryonic stage 16, immunohistochemistry) PMID:2511050; 5 more
- St1 (Sulfotransferase 1): (embryonic stage 15, RNA in situ) PMID:23865965; (embryonic stage 16, RNA in situ) PMID:23865965
- St4 (Sulfotransferase 4): (embryonic stage 14, RNA in situ) PMID:23865965
- stv (starvin): (embryonic stage 17, immunohistochemistry) PMID:20060297
- Swip-1 (Swiprosin-1): (embryonic stage 13, immunohistochemistry) PMID:21896648; (embryonic stage 15, RNA in situ) PMID:21896648; 4 more
- Tg (Transglutaminase): (embryonic stage 15, in situ reporter) PMID:18627097; (embryonic stage 14, RNA in situ) PMID:18627097
- tkv (thickveins): (embryonic stage 13, RNA in situ) PMID:8044839; (embryonic stage 15, RNA in situ) PMID:8044839; 2 more
- tok (tolkin): (embryonic stage, northern) PMID:7813777
- Tollo (tollo): (embryonic stage 15, RNA in situ) PMID:12617819
- tsh (teashirt): (embryonic stage, RNA in situ) PMID:1846092; (embryonic stage, in situ reporter); 1 more
- Ttd14 (TRPL translocation defect 14): (embryonic stage, in situ reporter)
- tup (tailup): (embryonic stage 10, RNA in situ) PMID:9115734; (embryonic stage 10, immunohistochemistry) PMID:9115734
- Vsx1 (Visual system homeobox 1): (late extended germ band stage, RNA in situ); (dorsal closure stage, RNA in situ); 20 more
- y (yellow): (embryonic stage 16, immunohistochemistry) PMID:1465112

Further genes annotated to more specific terms (20):
- CG14968 (uncharacterized protein)
- Ir25a (Ionotropic receptor 25a)
- boly (borrelly)
- Ir76b (Ionotropic receptor 76b)
- sens (senseless)
- Pax (Paxillin)
- Ir11a (Ionotropic receptor 11a)
- lilli (lilliputian)
- Sap47 (Synapse-associated protein 47kD)
- IFT46 (Intraflagellar transport 46)
- Ir100a (Ionotropic receptor 100a)
- Sgsh (N-sulfoglucosamine sulfohydrolase)
- janA (janus A)
- Desi (Desiccate)
- out (outsiders)
- anox (anorexia)
- l(3)E8-3-54 (lethal (3) E8-3-54)
- CG12869 (uncharacterized protein)
- Ret (Ret oncogene)
- pdm2 (POU domain protein 2)
